Organism: Rattus norvegicus
Source: Enrichr library MoTrPAC 2023
Set type: genes responding to endurance training in rat tissues
Resource: https://motrpac-data.org/

Up-regulated or higher (59):
Gpbp1l2 Nup210l Plekhs1 AABR07024203.1 AABR07051730.1 Slc4a5 AABR07006038.1 Col23a1 AC114343.1 Ndrg1 Cd160 Apoc1 AABR07056026.1 AABR07055864.2 Lamb1 AABR07051665.1 AABR07051684.1 Ibsp Or12j2 Il23r Szt2 Cct8l2 Hcn3 Magea13 Inpp5b
AABR07024542.1 Cd5 Cd300ldl1 Gpr15 Trib3 Faim LOC103690173 Depdc1b Ino80b Dsg2 Rfxap Or13c7e Plat Sost Mmp7 LOC102555924 Slc30a2 Slc5a8 Col4a3 Rec114 Sec1 Khdc3 Klrg1 Cyp4b1 AABR07061001.1
Gpr55 AABR07051592.2 AABR07028998.1 AABR07002071.1 Ptp4a1 Polr2h Kiss1r Nkx6-3 Cetn3

Down-regulated or lower (43):
- AABR07004894.1
- AABR07028523.1
- AABR07045632.1
- AABR07051532.2
- AABR07051563.1
- AABR07051639.1
- AABR07051652.1
- AABR07051692.1
- AABR07065823.2
- AC098563.1
- AC112568.1
- AC118772.2
- Alb (albumin)
- Atp8a2 (ATPase phospholipid transporting 8A2)
- Cacng8 (calcium voltage-gated channel auxiliary subunit gamma 8)
- Ccl20 (C-C motif chemokine ligand 20)
- Cfap221 (cilia and flagella associated protein 221)
- Coch (cochlin)
- Cracr2b (calcium release activated channel regulator 2B)
- Dsg1 (desmoglein 1)
- F7 (coagulation factor VII)
- Garin3 (golgi associated RAB2 interactor family member 3)
- Gdf3 (growth differentiation factor 3)
- H2bc12 (H2B clustered histone 12)
- Katnal1 (katanin catalytic subunit A1 like 1)
- Krt7 (keratin 7)
- LOC120102704 (small nucleolar RNA SNORA17)
- Mfap4 (microfibril associated protein 4)
- Nefl (neurofilament light chain)
- NEWGENE_1311937 (transmembrane protein 125)
- Oc90 (otoconin 90)
- Pax5 (paired box 5)
- Pcsk1n (proprotein convertase subtilisin/kexin type 1 inhibitor)
- Pik3cb (phosphatidylinositol-4,5-bisphosphate 3-kinase, catalytic subunit beta)
- Plch1 (phospholipase C, eta 1)
- Ripk4 (receptor-interacting serine-threonine kinase 4)
- Slc25a18 (solute carrier family 25 member 18)
- Snora28 (small nucleolar RNA, H/ACA box 28)
- Stbd1 (starch binding domain 1)
- Tldc2 (TBC/LysM-associated domain containing 2)
- Wdr62 (WD repeat domain 62)
- Zfp92 (ZFP92 zinc finger protein)
- Zp3 (zona pellucida glycoprotein 3)

Gene set: T69-Brown-Adipose Female 8W
